Organism: Canis lupus familiaris
Source: Gene Ontology annotations
Aspect: biological process
Evidence codes: IEA electronic annotation; ISS sequence or structural similarity

Genes annotated directly (1):
- HTR2C (5-hydroxytryptamine receptor 2C): involved in, IEA; ISS

GO term: regulation of corticotropin-releasing hormone secretion
Any process that modulates the frequency, rate or extent of corticotropin-releasing hormone secretion.
Identifier: GO:0043397
Synonyms: regulation of corticotropin-releasing factor secretion; regulation of CRF secretion; regulation of CRH secretion
Parent terms: is a regulation of peptide hormone secretion
Regulates: regulates corticotropin-releasing hormone secretion
